Set: abnormal triploblastic development
Species: Mus musculus (genes given as human orthologs)
Database: Harmonizome dataset MPO Gene-Phenotype Associations
Description: abnormal development of the three primary germ layers of the embryo (Mammalian Phenotype Ontology, MP_0001674)
Link: http://www.informatics.jax.org/searches/Phat.cgi?id=MP:0001674
Set type: phenotype
Association: gene-phenotype associations from phenotyping studies of knockout mice
Measurement: association by various assays depending on phenotype

Genes (195):
POGLUT1, RAD51, BMPR2, SKI, SMAD4, EXT2, SPINT2, RSPO2, VCL, FGFR2, RAC1, FOXH1, FERMT2, HNF4A, VPS26A, TFAP2C, PKNOX1, PDPK1, ZBTB17, HUWE1, CRB2, MIB1, HNRNPU, SMARCC1, POFUT2,
APH1A, ACVR1, COL2A1, AXIN1, GATA6, CHUK, TBX3, DLL3, MIXL1, TLN1, PRICKLE1, PLPP3, MYL1, OTX2, APC, TCF15, AMN, EXT1, MBTPS1, BRCA1, GAS1, METAP2, CHD8, CUBN, FUZ,
SOX2, PAX2, RTEL1, UHRF1, NF2, EOMES, DAG1, TP63, KMT2A, ARC, LEFTY2, HIRA, DLL1, CUL1, PTPN11, OVOL2, TJP2, PELO, STAT3, ARID1A, BMP4, WASL, IFT172, SMAD1, HTT,
DAXX, UGDH, FGFR1, FLCN, ADAM10, PPRC1, HSP90B1, NFE2L1, CTNNB1, IFT38, PTK2, FN1, BPTF, SMAD2, PRKCI, SOX17, DAD1, PPP2CA, AFDN, DRAP1, MACF1, ATAD3A, WLS, PRKAR1A, MESD,
GRB2, E4F1, BMPR1A, TSIX, WNT3, RANGAP1, DHX9, NCKAP1, VPS41, SLC31A1, DSP, TRIM28, TENM4, ACVR1B, BMP5, MYCN, DKK1, KAT2A, NSD1, DDX11, EXOC4, HAND2, MECOM, MESP1, SNAI1,
GPX4, COPS3, SP8, HNF1B, GPR161, ECSIT, TBXT, DACT1, EN1, EPB41L5, TLX2, ISL1, EIF4G2, SFN, SRF, TPT1, RNF2, GNPNAT1, FNTB, CHRD, ITGA5, TAL1, MAX, PPP1R8, SALL4,
PIK3C3, EPHA2, GREM1, FOXD3, PITX2, CRIPTO, TRIM33, HAND1, KIF3A, CSNK2A1, LRP4, GDF3, SERPINB5, RECK, NUP133, HSBP1, JAG2, WNT3A, PALB2, LRP6, BMP7, TCF7L1, WNT5A, GCLC, TBX6,
FGF8, LHX1, MESP2, FOXF1, MSGN1, ELF5, NODAL, UGCG, SMAD5, G6PD, MYH9, ZIC3, FOXA2, NR5A2, FLRT3, RDH10, GLI3, PISD, XRCC1, TSG101
